Pyrazinamide
Homo sapiens, Enrichr library MAGMA Drugs and Diseases

Set type: genes mapped to variants associated with a trait
Resource: https://github.com/nybell/drugsets/tree/main/DATA/GENESETS

Genes (9):
CYP2D6, CYP1A2, CYP3A4, MPO, CYP2C9, FASN, CYP2C19, CYP2B6, TNF
